# Copper iModulon

Organism: Escherichia coli K-12 MG1655
Source: iModulonDB, dataset precise1k
Method: independent component analysis of an RNA expression compendium
Expression variance explained: 1.02%

Member genes:
- cueO (b0123): cuprous oxidase/multicopper oxidase with role in copper homeostasis [Secondary metabolites biosynthesis, transport, and catabolism]
- copA (b0484): Cu(+) exporting P-type ATPase [Inorganic ion transport and metabolism]
- cusS (b0570): sensory histidine kinase CusS [Signal transduction mechanisms]
- cusR (b0571): DNA-binding transcriptional activator CusR [Transcription]
- cusC (b0572): copper/silver export system outer membrane channel [Cell wall/membrane/envelope biogenesis]
- cusF (b0573): copper/silver export system periplasmic binding protein [Function unknown]
- cusB (b0574): copper/silver export system membrane fusion protein [Cell wall/membrane/envelope biogenesis]
- cusA (b0575): copper/silver export system RND permease [Inorganic ion transport and metabolism]
- pheP (b0576): phenylalanine:H(+) symporter PheP [Inorganic ion transport and metabolism]
- hprS (b1968): sensory histidine kinase HprS [Signal transduction mechanisms]
- hprR (b1969): DNA-binding transcriptional dual regulator HprR [Transcription]

Regulator: CusR or CueR or HprR
Function: Copper/silver sensing and export
Category: Uncharacterized
Overlap with the known regulon: precision 73%, recall 89%
